# ZNF420 (zinc finger protein 420)

Organism: Homo sapiens
Source: ChEA3 tissue library, lung
Content: genes co-expressed with the factor in samples of this tissue

Co-expressed genes (300):
LCK, CBLL1, SKAP1, PYHIN1, FIP1L1, CRLF3, SNAI3, PRF1, IL32, ZNF627, PTPN4, RNF4, IL2RG, CDC73, CD96, KLRC4, CD247, PVRIG, MAT2B, NKG7, ZBTB49, STAT4, HENMT1, RPA2, KLHL28,
MYNN, CD244, TRBC1, RNF34, SH2D2A, STK4, PTPN7, ZNF671, ZNF227, FYN, C2orf42, ANKRD49, CDC42SE2, SHISA5, AOAH, RAC2, ARHGAP25, R3HCC1L, GZMH, TRIM21, IL2RB, ZNF569, TRBC2, GNG2, PRKACB,
IFITM1, EXOC2, CD2, CST7, SH2D1A, GIMAP7, KLRK1, PLEKHF1, FCMR, SCML4, SASH3, CD3E, SELPLG, RP11-75L1.2, ITGB7, APOBEC3G, TNPO1P1, TOMM20P2, EOMES, CAMK4, CYFIP2, HERPUD2, PRKCH, KLRC4-KLRK1, PTPRCAP,
GZMB, ZNF14, TRAC, PTPN22, HNRNPLL, THEMIS, EMBP1, NHERF1, TDP1, PTPRC, DEF6, ZFP1, ARHGAP15, DCAF1, ZNF699, CBLB, GIMAP4, CEP85L, ZNF184, SAMD3, PSME1, PPP1R12A, FASLG, KLRG1, S1PR4,
CD8B, ZNF564, SP4, SLF1, NPRL2, ITGA4, FAM120B, ZFR, RP11-23J18.1, PARP16, TRAF3IP3, CD8A, TBC1D19, CTC-432M15.3, CTDSPL2, ATF2, CWC22, GPR174, PTGDR, SP140, LEPROTL1, UBASH3A, TANK, RASAL3, ZNF410,
ZNF143, AC013264.1, ZNF800, ARHGEF3, TRAF6, KLRC2, GNLY, SIT1, ABI3, RP4-742C19.12, TRGC2, CD3G, PARP8, CSNK1G3, KMT2E, FCRL6, GLMN, ZCCHC7, RESF1, C21orf91, ABCD2, HELQ, DENND2D, NEDD1, CXCR3,
NELL2, GIMAP1-GIMAP5, AL078584.1, INTS4, OXNAD1, PPP2R5C, KLRC3, ORC3, JAKMIP1, APOBEC3C, PRKCQ, SNRNP40, NUP88, ADGRG5, DCP1B, TBC1D10C, LY9, MAP4K1, CLEC2D, RP11-61L23.2, INPP5D, LIME1, SNX20, ADA, RASSF1,
ELP3, SAMTOR, HNRNPC, KIR2DL4, RP11-705C15.2, RLF, RAPGEF6, TBX21, PAXX, FCRL3, IL16, CXCR6, CCL4, CORO1A, RP11-271C24.3, PTGER2, STK17B, RPS20P15, GATA3, SUPT3H, APBB1IP, ATP6V0E2, IL21R, IL27RA, LSP1,
TRAT1, FGFBP2, ARHGAP9, RNF2, RP11-16E23.4, ZAP70, CSTF1, UBA3, KLRC1, PSMB10, INTS9, RBBP4, USP11, CIDEB, CTSW, EGLN1P1, P2RY10, PRPF18, TBCC, ZNF398, BTD, GALT, FOXN2, KLF12, SDAD1,
RP11-449H3.3, MEI1, NPAT, PSTPIP1, KRTAP16-1, ACAP1, AC107982.4, ITM2A, TXK, ZNF654, ALG6, ATF7IP, CALHM2, SEPTIN1, OSGEPL1, BBX, FGD3, TMEM35B, APOBEC3H, ARB2A, TIGIT, KATNA1, TAF3, OBI1, NDUFAF7,
ZNF573, CENPC, CPNE1, SEC24B, TAF7, BTG1, RHOH, ZNF324, GZMA, GPR171, ZNF92, IGHV1OR15-1, RP11-294C11.4, AL513412.1, ZNF34, TADA1, ELMO2, RP11-244H3.4, TRAV26-2, TRBV3-1, TAPBP, KIR3DL1, PCIF1, CUTC, PPP3CC,
CD5, CWF19L2, WDR89, MATK, ZNF644, TOX, GFI1, SLA, P2RY8, SLAMF7, ZNF79, HMGN4, BORCS5, JAK3, TRAV21, IL9R, WNT1, IRF2, ZNF292, GZMM, TMEM131L, STK17A, MRPL10, TRGV9, CD48
